# GRHL3 (grainyhead like transcription factor 3)

Organism: Homo sapiens
Source: ChEA3 tissue library, other lower GI
Content: genes co-expressed with the factor in samples of this tissue

Co-expressed genes (300):
TEX47 PAICSP4 ZNF804B PPP1R3A OR5P2 SOX21 SOX2 RP11-424I3.1 LHX8 PAX9 TMPRSS11A AP000857.2 OR5P3 OR5E1P MTND4LP9 OR5P4P HNRNPCP6 RPL18AP14 DPPA2P1 DUTP3 ANKRD20A10P TXNP5 IL1RAPL2 CAPNS2 FBN2
TEX15 IBSP GPR87 USP9YP28 RP11-292B8.2 AGKP1 CTB-56J15.1 RPS3AP42 LDHAL6DP TBX5 RP11-119H12.4 YWHAQP9 VN1R76P TATDN2P3 OFD1P4Y KRT4 TP63 RBM17P3 RANP2 CAPNS1P1 PTPRZ1 DMRTA2 SLITRK6 COL21A1 RP11-656G20.1
GPR139 DRD1 RBM17P2 OVCH2 NDUFB4P2 FAT3 PSMA6P1 ST13P16 NFU1P2 OR52E7P RP11-479F13.1 HINT2P1 IL1RAPL1 SDAD1P4 GABRA1 RP11-556O9.3 DNAJA1P4 CFL1P7 CDY4P RP11-777B9.5 OR5P1P RP1-62D2.4 NWD2 RP11-232D9.4 OXGR1
RAD51AP2 AC002127.2 RP11-119H12.3 RP6-60B16.1 PKP1 SGO1P1 RP11-777B9.1 RP11-169K19.1 CENPUP2 RP11-160H12.3 FAT4 CTC-830E23.1 RP11-111A24.2 RARB NKX6-1 AC005307.3 FOXP2 SEPTIN14P12 GOT2P1 CTD-2530H12.5 SERPINE4P LRRTM3 RP11-576C2.1 RP11-673D15.8 PDE5A
ZNF385D SNX2P2 RP1-106C24.1 GFRA1 EIF4A1P12 SCEL HNRNPA1P72 RPL17P19 TBX18 AC133141.1 CTD-2146O16.1 RP11-311B14.1 MTND6P32 LUZP2 SH3GL3 AC098592.7 ARPP21 RP11-618N24.1 AC019070.1 ZNF285CP KIAA0408 EFL1P1 NEUROD4 CNTNAP4 ALK
RP11-5N19.3 ZMAT4 LSM1P1 RP11-209D20.2 GABRB2 BMP15 RP11-87N24.1 H1-6 PSMA6P4 ACTR6P1 FRMPD4 RP11-526I8.2 SEMA3C MTCYBP32 SNRPGP1 NEK4P1 MEOX2 MAGEE2 STOX2 CNTNAP2 CADM2 RP11-342L8.2 HS3ST5 SRY SHH
FAM47A SLC66A2P1 ELF5 RBM17P1 WDR49 ZNF804A R3HDM2P1 NDUFB11P1 CTC-303L1.1 RP11-491H9.3 SCN7A KCNH8 CDH26 LYPD6B AC021876.4 TMEFF2 KCNT2 PCDH18 ACTR3BP4 CA10 SLC5A7 RP11-415D17.1 RPS15AP3 RPE65 PLAG1
FBN1 HS6ST2 RBMS3 HIGD1AP17 HAPLN1 GRIK3 HADHAP1 RP11-753G20.2 NUDT19P4 NRXN1 NPM1P8 RPL23AP33 RP11-395M19.1 NEXMIF RP11-762B21.5 GAPDHP55 DUTP2 CTD-2339M3.1 MEIS2 RP11-17G11.1 EGFEM1P RP11-261B23.2 RP11-484D4.3 RAB9B HAUS1P3
RP11-211N8.6 CDK6 KCNQ5 RP11-459D20.1 MTND1P6 NRK HMGCLL1 MDGA2 SORCS3 PEG3 IRS4 AMELX DSCAM PAX1 ASCL1 RP11-75A9.1 RP11-328J14.2 RP11-1008M1.1 RALGPS2 SLITRK5 MTCYBP2 CNMD RP11-797J4.1 AGTR2 SLITRK1
ANOS1 HDAC1P1 TMSB4Y NTRK2 RP5-1173P7.1 CTD-2566J3.2 GLYATL1P2 RP11-381E24.4 PGAM1P9 MAPK10 RP11-345E19.2 AC009474.1 ITGA8 SPARCL1 GPR22 OGN RNF11P2 EPHA3 BNC2 RP11-638L3.2 ELAVL2 GABRB1 OR10A3 DYNLT3P1 CH17-164J11.1
WDR82P2 CISD1P1 CTD-3018O17.6 PATE3 KITLG RP11-351O1.3 PKIA RBM22P1 HMGB1P28 RP11-272L13.4 PPP1R12A CNTNAP3B SERPINB13 ADGRL2 RPL21P109 RP11-598O12.1 DLG2 UTY PDE1C MESTP4 RPA2P1 GOLGA8F THAP12P4 MYT1 AC002069.5
TAS2R50 RP11-365D23.2 CACYBPP1 RP11-713H12.2 TRPC6 TAS2R43 RP13-395E19.4 FOXG1 GYPB TMEM178B MTND1P24 RP11-211A18.1 NMTRQ-TTG12-1 GS1-165B14.2 LIFR ARL2BPP5 KCTD10P1 AC243756.1 RP11-353J17.3 STK39 SOX11 PATE1 SACS NLGN4Y KCNH7
